Kinase: RPS6KA3 (ribosomal protein S6 kinase A3)
Species: Homo sapiens
Database: KEA3, PTMsigDB library
Content: substrates from PTMsigDB

Substrates (33):
H3C1, KCNK3, FOXN2, TBX21, SLC9A3, MAP3K5, BAD, TH, EPHA2, RPS6, RRN3, CIC, EIF2S1, STAT3, PPP1R3A, STMN1, GSK3B, CASP8, TINF2, ATF4, GSK3A, NFKBIA, FGFR1, RANBP3, EIF2AK2,
LCP1, WWC1, CREB1, ESR1, DAPK1, H2BC3, NFATC4, YBX1
